Organism: Homo sapiens
Source: miEAA, GO Annotations indirect mature

microRNAs (7):
- hsa-miR-15b-3p
- hsa-miR-16-5p
- hsa-miR-29a-5p
- hsa-miR-3120-5p
- hsa-miR-34b-3p
- hsa-miR-4289
- hsa-miR-6888-3p

microRNA set: ATP-dependent protein folding chaperone (GO:0140662)
